# Carney Complex, Type 1

Organism: Homo sapiens
Source: Enrichr library DisGeNET
Set type: genes associated with a disease
Resource: https://www.disgenet.org

Genes (17):
ARR3, CASR, CAV1, CD247, CD28, CXADR, CXADRP1, ITGA5, ITGAV, NR1I3, PRKAR1A, PTBP2, RCVRN, SCLC1, SPG7, TNFRSF9, TRIM13
